BANF1
Homo sapiens, Harmonizome dataset Pathway Commons Protein-Protein Interactions

barrier to autointegration factor 1. The protein encoded by this gene was first identified by its ability to protect retroviruses from intramolecular integration and therefore promote intermolecular integration into the host cell genome. The protein forms a homodimer which localizes to both the nucleus and cytoplasm and is specifically associated with chromosomes during mitosis. This protein binds to double stranded DNA in a non-specific manner and also binds to LEM-domain containing proteins of the nuclear envelope. This protein is thought to facilitate nuclear reassembly by binding with both DNA and inner nuclear membrane proteins and thereby recruit chromatin to the nuclear periphery. Alternative splicing results in multiple transcript variants encoding the same protein.[provided by RefSeq, Jan 2009] (NCBI Entrez Gene Database, 8815)

Link: http://www.ncbi.nlm.nih.gov/gene/8815
Set type: interacting protein
Association: protein-protein associations from low-throughput or high-throughput protein-protein interaction data
Measurement: association by data aggregation

Genes (431):
AARD, ACIN1, ACTL6A, ADGRV1, AIMP2, ALYREF, ANKLE2, ANXA2, APC, APOBEC3C, APTX, ARHGEF17, ARHGEF2, ASF1A, ATP5PF, ATP6V0A1, ATP6V1A, ATP6V1B1, ATP6V1B2, ATP6V1C1, ATP6V1D, ATP6V1E1, ATP6V1G1, ATP6V1H, AXIN1,
AZU1, BACH1, BBS9, BCL7C, C19orf53, CAMSAP2, CAMSAP3, CAPRIN1, CBX1, CBX3, CCDC59, CCDC77, CCNT1, CD2BP2, CD63, CD9, CDC14A, CDC42EP1, CDK17, CDK5RAP3, CELF1, CELF2, CGGBP1, CHAF1B, CHD4,
CHMP1A, CHMP1B, CHMP2B, CHMP3, CHMP4B, CHMP5, CIRBP, CLASP2, CMSS1, CNBP, CRCP, CROCC, CRX, CSNK1A1, CSNK1D, CSNK1E, CTNNA1, CTNNB1, CTSD, CTSG, CUL4A, DAZAP1, DDB1, DDB2, DDX1,
DDX18, DDX21, DDX54, DDX6, DIAPH3, DNAJC13, DNAJC5, DNAJC9, DPF2, DPY30, DR1, DRAP1, DUS3L, DYNLL2, EHMT2, EIF4G2, EIF4H, ELAVL1, ELF1, EMD, ENKD1, ERBIN, ERI2, EVC2, EWSR1,
EXOSC1, EXOSC10, EXOSC2, EXOSC4, EXOSC5, EXOSC6, EXOSC8, EXOSC9, FAM110B, FBL, FLII, FLNA, FLOT1, FOXK1, FRG1, FTH1, FTSJ3, FUS, FYTTD1, G3BP1, G3BP2, GBA1, GFAP, GGH, GIPC1,
GLUD1, GNB1, GRIA4, GSK3B, GTF2I, H1-0, H1-1, H1-10, H1-2, H1-3, H1-4, H1-5, H2BC1, H3C2, H4C6, HDAC1, HDAC2, HERC1, HIRA, HLA-B, HLTF, HMGA1, HMGB1, HMGB2, HMGB3,
HMMR, HNRNPA0, HNRNPA1, HNRNPA2B1, HNRNPA3, HNRNPAB, HNRNPC, HNRNPD, HNRNPDL, HNRNPF, HNRNPH1, HNRNPK, HNRNPM, HNRNPR, HNRNPU, HNRNPUL1, HSD17B4, HSP90AA1, HSPA1B, HSPA8, HSPB1, IFI16, IGF2BP1, IGF2BP3, IQCB1,
IQGAP3, IST1, KLF16, KLHL40, KPNA1, KRT16, LAGE3, LAMP1, LAMP2, LAMTOR1, LARS1, LIG3, LIN28B, LMNA, LMNB2, LRRFIP2, LUC7L2, LUC7L3, LYZ, MAGOH, MAP2, MAP4, MARK2, MATR3, MDC1,
MGME1, MITD1, MNDA, MPG, MPO, MSH2, MSH3, MSH6, MTA2, MTREX, MYBBP1A, MYH2, MYO1B, MYO1D, MYO3B, MYOF, NARF, NCSTN, NOL8, NUCLEOLIN, NUMA1, NXF1, OGT, OTUD4, PAEP,
PARP1, PARP2, PCBP1, PCBP2, PCM1, PCMTD2, PDCD7, PEG10, PHF5A, PIMREG, PKM, PKP4, PLBD1, PLEC, PNKP, POLB, POLG, POLG2, POLR1C, POLR2E, POLR2H, POLR3A, POLR3B, POLR3C, POLR3E,
POLR3F, POLRMT, PPIH, PPP2CA, PPP2R1A, PPP2R2A, PRKDC, PRPF3, PSIP1, PTBP1, PTBP2, PTBP3, PUF60, PUM1, PXN, RAB22A, RAB35, RALB, RALY, RB1CC1, RBBP4, RBBP7, RBM14, RBM28, RBM3,
RBM39, RBM4, RBM42, RBMS1, RBMX, RECQL, RFC1, RFC2, RFC3, RFC4, RFC5, RNASE3, RNMT, RNPC3, RPA1, RPA2, RPA3, RPL17, RPL18, RPL22, RPL23, RPL23A, RPL24, RPL27A, RPL31,
RPL32, RPL35, RPL36A, RPL37, RPL38, RPL4, RPL8, RPS10, RPS11, RPS13, RPS14, RPS15A, RPS17, RPS18, RPS2, RPS23, RPS24, RPS25, RPS26, RPS28, RPS29, RPS3, RPS3A, RPS4X, RPS6,
RPS7, RPS8, RPS9, RPUSD3, RRAS, RRP36, RSL1D1, RTCB, RTRAF, S100A11, SACK1D, SACK1H, SACS, SATB1, SCARB2, SCN3A, SERBP1, SERPINA3, SET, SETX, SF3A1, SF3B1, SF3B2, SLC35F6, SMARCA2,
SMARCAL1, SMARCC2, SMARCE1, SMOC2, SNRNP48, SNRPA1, SNRPD2, SNRPD3, SOX15, SPI1, SRP14, SRP9, SRRM1, SRSF2, SRSF3, SRSF4, SRSF5, SRSF6, SRSF7, SSB, SSBP1, STIP1, STOM, STX8, SUB1,
SUGP2, SUPT16H, SYNE1, TACSTD2, TAF15, TARDBP, TCEANC2, TCF20, TENT4A, TEX15, TFAM, TFRC, THYN1, TIA1, TIAL1, TIMM13, TM9SF1, TMEM192, TMEM33, TMOD3, TMPO, TMTC2, TOP1, TRA2B, TRIM21,
TRIM33, TSLIG2, TSLIG3A, TSLIG3B, TTN, TUFM, U2AF2, UBA52, UBC, UHRF1, UNC45A, UPF1, USP10, VAMP7, VAMP8, VIPAS39, VPS33B, VRK1, VRK2, VTI1B, XIRP1, XPA, XPC, XRCC1, XRCC5,
XRCC6, YBX1, YBX3, YWHAH, ZMAT5, ZNF428
